Disease: long chain 3-hydroxyacyl-CoA dehydrogenase deficiency
Species: Rattus norvegicus
Database: Alliance of Genome Resources disease annotations
Description: A lipid metabolism disorder characterized by early-onset cardiomyopathy, hypoglycemia, neuropathy, and pigmentary retinopathy, and sudden death that has material basis in homozygous or compound heterozygous mutations in the gene encoding long-chain hydroxyacyl-CoA dehydrogenase. The effect of the mutation on enzyme activity results solely from a deficiency in long-chain 3-hydroxyacyl-CoA dehydrogenase.
Identifier: DOID:0061186
Synonyms: deficiency of long-chain 3-hydroxyacyl-coenzyme A dehydrogenase; deficiency of long-chain acyl-CoA dehydrogenase; LCHADD; LCHAD deficiency; LCHAD deficiency with maternal acute fatty liver of pregnancy; long-chain acyl-CoA dehydrogenase deficiency
Parent terms: is a autosomal recessive disease; is a lipid metabolism disorder
Evidence codes: IEA electronic annotation

Associated genes (1):
- Hadha (hydroxyacyl-CoA dehydrogenase trifunctional multienzyme complex subunit alpha): implicated via orthology, IEA based on HADHA (Hsa), Hadha (Mmu)
